microRNA set: CCGGGAG
Species: Mus musculus
Database: miEAA, miRBase Seed family mature

microRNAs (2):
mmu-miR-7034-5p, mmu-miR-7071-5p
